Organism: Homo sapiens
Source: ChEA3 tissue library, retina
Content: genes co-expressed with the factor in samples of this tissue

Co-expressed genes (300):
GRIA4, CRB1, ANKS1B, MEGF10, HECW2, NRXN1, PREX2, PROX1, BLTP1, NBEA, CLASP1, ZNF385D, MAGI3, ACVR2A, CLASP2, MAGI2, POU2F1, KIF1B, NRXN3, GPR85, ADARB2, ANK3, EPHA3, SNTG1, THSD7A,
SUGT1, SETD2, FGF14, RGS8, PCM1, C3orf70, ANGPTL1, SRGAP3, GRIA1, B3GALT2, SSBP2, PPFIA2, DOP1A, SLC35F1, KDR, CSRNP3, TRIM2, FGD4, ZNF608, HDAC9, MAP3K13, ZNF660, FRYL, DLG2, KAT6A,
CADPS, NIN, ZNF292, PCDH9, PLEKHM3, TET1, MDGA2, ADGRL3, PTPRG, UBN2, KAT6B, RGS22, ADGRB3, OLFM3, WDFY3, ARHGEF12, RUNX1T1, RALYL, ZBTB20, ZEB2, BTBD8, ASH1L, ZBTB37, MEIS1, CNTN4,
ZNF354C, EPB41, TRMT9B, NCOA1, HMX1, PCLO, FBXW7, VSTM2A, NCOA2, REPS1, ICA1L, HECW1, ZYG11B, BRD10, CCDC89, MAGI1, ARID2, PPM1L, CSPP1, BBIP1, CNTNAP2, LSAMP, MARCHF3, RNF180, PRDM13,
QTMAN, DISP3, USP47, NRCAM, KCNJ3, KHDRBS2, MAP2, RORB, ATAD2B, ADAM22, BRAF, HECTD4, KMT2C, TRIB2, DPY19L2P2, CHD7, CASTOR3P, RUFY3, CNOT6L, TTC21B, RIC8B, AGO4, CARF, SLC1A7, DCLK2,
DCHS2, BHLHE22, P2RY1, MARCHF1, PPP1R9A, GRIN3A, ZNF638, TACR3, PTPN4, TRDMT1, GAD2, CILK1, KCNIP1, TP53AIP1, JAKMIP2, HMBOX1, NUDT3, ELF2, ESRRG, STXBP5L, GRM8, VIPR2, FAM161B, CLVS1, SORCS2,
TET2, HEATR5B, RIPOR2, ID4, LRRC4C, DACT2, KIAA1549, RAB3C, RAPGEF2, TOGARAM1, AK9, FRY, PWWP2A, ADCY8, JMJD1C, MYT1L, ZNF33A, PCDHB4, CACNA1D, TENM2, GTF2IRD2B, TCERG1L, RSBN1, ZNF385B, ARHGEF26,
ARHGAP32, ASTN1, CACNA2D2, HFM1, ANKRD17, UBR3, TRAK1, ALMS1, MGARP, SYNE2, CCDC66, ARMC8, RFX3, CLVS2, SCAF8, ANKS1A, MTURN, WDR17, SHPRH, ZNF596, LONRF2, GIGYF2, ZNF510, STON1-GTF2A1L, SP4,
PCDH8, BAZ2B, STRBP, CDON, CENPC, CAMK4, FRMD3, SPON1, PLCL1, CTTNBP2, DNM3, SYT6, FBXO3, TOP2B, SEC22A, CEP126, ELMOD1, FOXP2, RPS27P25, MED13L, SYT9, SEMA5B, MCF2L, DTX1, DIRAS2,
NXPH2, MAPK10, PHYHIPL, ECEL1, PAN3, RGS7, CCDC191, LRRTM3, ADGRA1, SLAIN1, NAT8, DENND11, HEY2, ANKRD36, AGAP1, PRSS35, RGS16, RP11-213G2.3, BOD1L1, ADGRL2, INO80D, PHC3, ILDR2, ZNF250, RGPD4,
SCYL3, MSI1, AKT3, BMAL1, CHRNB2, FAHD2P1, SYT11, AVL9, FZD3, CD47, ZC3H6, PDIK1L, FNTA, ZNF644, PRKACB, PHIP, NEUROG2, KIF27, RSBN1L, ERCC6L2, LRTM2, NR2E1, FAM135A, LRGUK, HES5,
SEMA6A, FGF9, RP11-96L14.7, MED12L, KIF3A, TUT4, SPATA6, FAM110B, ABAT, DCLK1, ZFHX4, CKB, SIX6, ATRNL1, STOX2, ALMS1P1, MARK1, SYNE1, PLCXD2, FAM184B, KANSL1L, PCMTD1, NLGN1, GRID2, ZNF704

Transcription factor: ST18 (ST18 C2H2C-type zinc finger transcription factor)
